Phenotype: Thumb hypoplasia grade 4
Species: Homo sapiens
Database: Human Phenotype Ontology gene annotations
Description: A type of developmental undergrowth of the thumb characterized by attachment to the hand only by the skin and digital neurovascular structures.
Identifier: HP:6000942
Synonyms: Floating thumb; Hypoplasia of the thumb grade IV; Pouce flottant
Parent terms: is a Short thumb

Genes with this phenotype in their diseases (1):
- RPL17 (ribosomal protein L17): Diamond-Blackfan anemia 22 (OMIM:621262, 1/1)
